Gene set: 20023704-Figure1a
Species: Homo sapiens
Database: Harmonizome dataset GeneSigDB Published Gene Signatures
Study: PMID:20023704
Link: http://genesigdb.org/genesigdb/signaturedetail.jsp?signatureId=20023704-Figure1a
Set type: PubMedID
Association: gene-PubMedID associations by PubMedID of publication reporting gene signature
Measurement: association by data aggregation

Genes (9):
- AREG (amphiregulin)
- ARRDC4 (arrestin domain containing 4)
- DKK1 (dickkopf Wnt signaling pathway inhibitor 1)
- DUSP5 (dual specificity phosphatase 5)
- GDF15 (growth differentiation factor 15)
- IGFBP3 (insulin like growth factor binding protein 3)
- NNAT (neuronatin)
- PHLDA1 (pleckstrin homology like domain family A member 1)
- S100A2 (S100 calcium binding protein A2)
